# APOOL

Organism: Homo sapiens
Source: miEAA, miRTarBase mature

microRNAs (16):
hsa-miR-1277-5p, hsa-miR-141-3p, hsa-miR-190a-3p, hsa-miR-200a-3p, hsa-miR-24-3p, hsa-miR-376a-5p, hsa-miR-3924, hsa-miR-4284, hsa-miR-4318, hsa-miR-4536-5p, hsa-miR-4733-5p, hsa-miR-4746-3p, hsa-miR-4760-5p, hsa-miR-5011-5p, hsa-miR-5580-3p, hsa-miR-8061
